# 5'-flap endonuclease activity

Organism: Xenopus tropicalis
Source: Gene Ontology annotations
Aspect: molecular function
Evidence codes: IBA biological aspect of ancestor; IEA electronic annotation

Catalysis of the cleavage of a 5' flap structure in DNA, but not other DNA structures; processes the 5' ends of Okazaki fragments in lagging strand DNA synthesis.

Genes annotated directly: enables, IEA; IBA (4):
- dna2 (DNA replication helicase/nuclease 2)
- fen1 (flap structure-specific endonuclease 1)
- gen1 (GEN1, Holliday junction 5' flap endonuclease)
- slx1a (SLX1 homolog A, structure-specific endonuclease subunit)

Genes annotated directly: enables, IBA (4):
exo1, fan1, LOC101734301, LOC116411078

Identifier: GO:0017108
Synonyms: 5' flap endonuclease activity
Parent terms: is a DNA endonuclease activity, producing 5'-phosphomonoesters; is a flap endonuclease activity
